Organism: Homo sapiens
Source: Harmonizome dataset CCLE Cell Line Gene Expression Profiles
Set type: cell line
Association: gene-cell line associations by differential expression of gene across cell lines
Measurement: gene expression by microarray

High expression (263):
JAGN1, EMC3, VHL, FOXK1, SRGAP3, BRK1, FANCD2, IMPACT, ARL10, RAC1, TADA3, ARPC4, KRT10, SEC13, TCHH, BRPF1, TEX13A, SETD5, MTMR14, TSPEAR-AS2, THUMPD3, KRT10-AS1, SULT1E1, SORCS2, LRP11,
OGG1, RPUSD3, SPMIP8, NUBPL, DTD2, ITPRIPL2, LILRB5, TATDN2, COL28A1, UBA2, USP42, CCDC38, SPRR2C, C10orf67, ARHGAP5, USP31, FAM220A, MKRN7P, KCTD1, SACK1C, FSHB, FAM227B, APOBEC3A, SUN1, SLC15A2,
KDELR2, TEX47, GRIK1-AS1, PRRT3, BEST2, ADIG, ZNF750, LOC100287896, WIPI2, TGM4, KLF10, CHMP2A, HES2, TGM1, CAPNS1, LOC100506790, ZNF12, IFNGR1, SMARCE1, USP43, LOC100507419, TM2D1, RAPGEFL1, LOC100507033, SPRR1B,
SBSN, CDIPT, PERP, CXCL13, LOC100506368, SCNN1A, IQCF6, SFTPD, LOC100506207, IRAK2, PROM2, CERS3, OLFM4, MAFK, CHP2, WNT4, C6orf118, LOC401052, TMED10, EAPP, CCNK, FCF1, FXYD3, ZDHHC4, ZXDB,
WFDC5, HAMP, C1QC, KRABD5, CDKL1, RHCG, KRTDAP, LINC02907, CLDN8, ATXN3, PATE1, AIMP2, CXCR6, ZNF805, MPZL2, CHIC2, TEX35, KRT17, EZHIP, HSPA1B, NIPAL4, CCN6, ANKRD60, LAMTOR1, CAPNS2,
NCKAP1, TDRD5, IGSF22, WWTR1-AS1, MBD3L1, CASZ1, CHRNA2, LOC284788, TXNDC2, FNDC9, PPP1R14C, KLK13, LOC100286925, SERPINB3, HOXD12, SCGB3A1, LINC00540, MORC3, CSTA, UCN3, BNC1, OTUD1, LINC00525, LMNTD2, LILRB3,
ARHGAP5-AS1, TNNT3, PNLIPRP3, OR2F1, GPR87, RNF169, LOC100506236, DAAM1, CWH43, CNOT12, IGFL1, UBE2U, HCRTR1, DNAJC16, FAM238C, DPPA2, LILRA4, C1GALT1, STK3, IP6K3, LOC100506999, ZNF776, FNDC7, PF4, SULT1B1,
GTF2F2, HSD17B3, ALPG, SCT, LRG1, LSM14A, SLC52A1, CLDND1, SPATA31F2P, JUNB, LY75, MAGI1-IT1, GAS8-AS1, ABLIM2, CLCN1, OCIAD1, CLEC4GP1, KCTD21, CBX3P2, TMC1, ALOX15B, RYR1, TFCP2L1, SPAG8, BANF2,
CAPS2, CSHL1, RPL3L, SERPING1, TSPAN31, SKI, H1-8, DUOX1, PRRG4, MAOA, ANKUB1, CCL27, DSPP, KRT12, ATG12, ADRB2, CLCA4, CXCL9, MORC1, FGFR3, POU3F4, KRT4, ACKR3, TAC4, NMUR1,
TNFSF11, TACSTD2, RS1, LYLDT1, SNORD8, RAB40C, KLC3, ZNF552, NDFIP2, SEMG2, TMEM135, ALOX12, CD14, IGLON5, SERPINA7, PHACTR3, PLXDC2, DYDC1, FAM174A, TNS4, CNGA4, TRIML1, SLAIN2, PLCZ1, FAM228A,
ACTL6A, PDCD10, TSSK4, GOT1L1, PAPLN, MYOT, GLTP, KLF17, ATP6V1B1, FMO9P, NCCRP1, LALBA, CLPB

Low expression (544):
DDX1, PHETA1, PSMA5, TRMT2A, IP6K1, DHX30, LGI2, PABPC5, RBBP9, WDR97, MYL7, ACTR8, DNTTIP2, UBTF, TOP3A, ZNF428, DCP1A, ACAD8, USP34, PPFIA3, CXCR3, CEP192, SNRNP70, UGT2B4, NSL1,
TRIM33, UPRT, NCKIPSD, LOC400654, RAF1, RABGGTB, RPAP2, SS18L2, DEFB126, SYMPK, TAMM41, ERCC3, MTNAP1, DUOXA2, KLHL18, THOP1, ORMDL1, CCDC142, SLC13A1, TWF2, ISX, ARL16, DNM2, SMG5, NXF1,
XCR1, LAMTOR5, SPHK2, CRTC2, XPC, FAM219B, SMG9, IDO2, HNRNPCL1, CXXC1, SARDH, ZNF346, ATXN2L, CFP, SLC25A31, XRCC1, ACAA2, EBLN2, CAPN10, AKT1, RGS1, ATP5IF1, NAA40, GRWD1, AKT2,
CHCHD4, PIP5K1A, KCTD2, ZNF76, HS2ST1, AQP4, RBM6, MED9, BSN-DT, PCDHGB7, UIMC1, SLC12A9, SSX2IP, ST7-OT4, MRPL38, TRRAP, TAF6, RFX5, C2CD5, STRIP1, FKSG29, METTL3, TRMT13, CA5BP1, TRIM27,
CCDC83, XPO7, PIP4K2B, UMOD, SGIP1, SLC2A2, PIAS4, LINC00550, LOC100130503, ASPSCR1, ZNF445, ZZZ3, AIFM1, FMC1, KMT2A, ABCC12, GDAP2, TAFA5, LINC00685, LOC200772, SLC49A3, DCDC2B, LOC100505878, GABRQ, CRYZ,
SLC68A1, APBB3, NKIRAS1, RBM5, PLN, ATP5PB, CLDN20, NAT9, MKRN2, CAPRIN2, POLR3A, ZNF526, PTBP2, PRRT2, GLMN, ASNSD1, DMAP1, GREM2, ACSL6, ACOXL, C1orf35, INGX, TNFRSF4, PARD6A, EPYC,
ZNF180, LY6G5B, ZNF175, RNF34, MRPL34, UTY, NPRL2, ZNF329, AKAP10, FKBP8, OR14J1, FNBP4, AP4B1, PTPA, RNPC3, CISD2, ATP5MG, ABCB8, ZNF230, GJB1, MTCH2, IL34, MPDU1, CHD1L, PAF1,
SRRT, ANKRD52, SEC22C, MFSD8, LOC440704, EOLA2, GDAP1L1, SLC38A12, ZNF660, MIOX, CNOT10, GGA3, NVL, ZMYM3, ARIH2, PIK3R2, IPO13, DDX20, TTC9B, PTCD3, INTS13, ELP6, ENPP3, GPS1, MTF2,
ALKBH4, ZNF202, SUGP1, NFRKB, NECAB1, ZRANB2, SIRT2, CNTN3, MED17, HAUS6, LOC100505851, UNC13C, TAFAZZIN, BRIP1, C19orf44, MTMR4, PLEKHJ1, KLHL42, ARMC6, CSDE1, ZNF567, BRSK1, NUCLEOLIN, TENT5C, LOC100506827,
QTRT1, ANKS3, HARS1, FLJ38379, FANCB, TIA1, PCK1, ZNF473, PLD5, ARHGEF9, PRRC2A, HTR2B, DCLRE1B, ZNF326, NICN1, LSM3, MYL6B, TPGS1, EXTL2, ZC3H10, ACIN1, USP21, MAP2K2, GTF2B, SUPT7L,
SMYD3, MSS51, GYS2, RSAD1, NUP85, SMARCAD1, SUGP2, CENPE, ETNK1, DDX56, PREB, KLHL41, ZFYVE27, DAOA-AS1, DXO, MRPS35, XCL1, HYAL2, LINC00301, RBMXL1, LYPLA2, STPG3, SLC25A10, ZNF227, KCNV1,
POLM, NT5DC3, PI4KB, AMPD2, MLST8, RTCA, NCDN, CLHC1, CYP11B2, PLPP4, KTI12, TLK2, PCIF1, FAM120B, SNHG4, TBX18, COPS6, CELF3, CRYGS, TRAPPC4, TM7SF3, TOE1, WDR3, CHEK1, MYPOP,
PI16, PRPF3, ZBTB9, FUS, SLC45A3, MAD2L1BP, LOC145845, GPR174, SCAI, ZNF383, SAE1, BMS1, ITGB1BP2, TMEM222, TUSC2, FOXRED1, PRDM8, CCDC66, AAAS, SLC25A2, DUSP12, MON1A, SLC35B4, EHMT2, PRG4,
DHX34, ZNF420, CCDC152, NFKBIL1, ZNF621, CPSF4, PPIA, ANAPC7, RHBDD3, CRYGA, TNFRSF13B, CROCCP2, TMUB1, STRADA, CALM3, USP39, MAMDC4, KCNK9, HDAC3, AMN1, DEDD, THEMIS, DELE1, IP6K2, ALAD,
ZNF691, TSPYL3, APOOL, SMYD5, MOSPD3, WDR82, PIP4P1, ZNHIT6, TMEM151A, LRP1B, MED21, SCAND2P, LOC100507534, NFX1, MTERF4, GBA2, LOC731424, DDX11, AKAP8L, EXO1, ACADSB, C12orf43, ANKRD34C, NARF, LIPJ,
ZNF271P, H2BC17, SUPT6H, ZW10, CARMN, TRAF2, SELENOK, FASTKD4, FOXA3, SLC3A1, RAD51D, FEN1, TRAV34, SHC4, DAXX, GPR88, DNM1L, RBL1, RBM15B, PAXBP1-AS1, PQBP1, MTLN, GNL1, POLR1A, CCL16,
BTNL3, PMS1, ZNF875, ZNF280C, FXR2, SPRY3, ATAT1, TBP, NDUFB7, CD300LF, AP1M1, TRMU, CGGBP1, GNRHR, NOP9, PPP5C, TNFSF4, RABEPK, SAMHD1, ZNF519, ZNF649, MIMS1, ATXN3L, GGT7, BLTP2,
KIF15, UBP1, LIG1, MTMR2, HACL1, MGC16025, MCM3, FYRD1, NGF, SLC22A31, AMIGO3, RNF220, DR1, ZNF45, ZDHHC6, RPS27A, POLE, SNRPD2, PCM1, PRPSAP1, GRID1, EXOC7, NUP62, THTPA, DCANP1,
EDC3, MRPS17, TVP23C, EPHA7, TCTA, GRIK3, STOML2, MMP8, NKTR, TRIM68, MKS1, LTAP1, MBD3, C1orf52, RITA1, CENPO, PSD, RAD54L2, NONO, WBP11, TKT, QRICH1, NOP56, KLF16, OR7D2,
ZC3H12D, PDXP, SREBF2, PCDHB3, SSC4D, PPP6R2, RGS6, ELK1, GPR31, R3HCC1L, REG4, PSMD6, BAX, RPUSD4, UNC45A, ELOF1, CLDN15, PPP1R7, XKR4, SARS2, CCDC9, METTL17, TSSC4, C11orf87, RASAL3,
MIR4453HG, COPA, E2F3, TMEM160, SLC26A7, LARP7, CYP2A7, ADAM11, MRI1, PIN1, LRIG2, CELF1, CBLN1, RMND5B, POLH, RNF167, GORASP1, DDX54, NEUROD2, CITED1, DNA2, NKAPL, REXO4, CREB1, TPR,
PTPRC, RHOA, FAAP100, CLK3, SLC25A11, NDUFS3, KCND2, NOP2, MMAA, SP8, EDRF1, PCYT2, ATM, TAB1, ACHE, PANK2, RTL10, MANF, PARP2

Set: BICR31
cell line derived from upper_aerodigestive_tract (Cancer Cell Line Encyclopedia)
